# Gm2-Gangliosidosis, Variant B1

Organism: Rattus norvegicus
Source: Rat Genome Database disease ontology annotations
Evidence codes: ISO sequence orthology

Genes annotated directly (1):
- Hexa (hexosaminidase subunit alpha): ISO from ClinVar PMID:1532289

Identifier: DOID:9006548
Parent terms: is a Tay-Sachs disease
